AADN04014979.1
Gallus gallus, miEAA, miRBase Chromosomes mature

microRNAs (2):
gga-miR-726-3p gga-miR-726-5p
